Disease: combined oxidative phosphorylation deficiency 39
Species: Xenopus tropicalis
Database: Alliance of Genome Resources disease annotations
Description: A combined oxidative phosphorylation deficiency that has material basis in homozygous or compound heterozygous mutation in the GFM2 gene on chromosome 5q13.3.
Identifier: DOID:0111475
Synonyms: COXPD39; GFM2-RELATED CONDITION
Parent terms: is a autosomal recessive disease; is a combined oxidative phosphorylation deficiency
Evidence codes: IEA electronic annotation

Associated genes (1):
- gfm2 (G elongation factor, mitochondrial 2): implicated via orthology, IEA based on GFM2 (Hsa)
